response to cobalt ion
Mus musculus, Gene Ontology annotations

Any process that results in a change in state or activity of a cell or an organism (in terms of movement, secretion, enzyme production, gene expression, etc.) as a result of a cobalt ion (Co2+) stimulus.

Identifier: GO:0032025
Parent terms: is a response to metal ion
Child terms with annotated genes: cellular response to cobalt ion (3)
Aspect: biological process
Evidence codes: IEA electronic annotation; ISO sequence orthology; ISS sequence or structural similarity

Genes annotated directly (1):
- D2hgdh (D-2-hydroxyglutarate dehydrogenase): involved in, ISO; ISS PMID:15070399

Genes annotated directly: involved in, IEA (5):
Alad, Alas1, Casp9, Atf1, Casp3

Further genes annotated to more specific terms (3):
- Bnip3 (BCL2/adenovirus E1B interacting protein 3)
- Tigar (Trp53 induced glycolysis regulatory phosphatase)
- Serpinf1 (serine (or cysteine) peptidase inhibitor, clade F, member 1)
